# miR-19-3p

Organism: Homo sapiens
Source: TargetScan Human 7.2
Method: predicted from conserved seed matches in 3' UTRs; 8mer sites are usually the strongest, then 7mer-m8 and 7mer-A1

Predicted targets whose best site is 3comp (1):
- CTDSPL2 (CTD small phosphatase like 2)

Predicted targets whose best site is 7mer-a1 (173):
ZRANB2 AL590483.1 RAB1A REST GSC NLK ADGRL3 USP8 MTUS1 AIDA IRX4 CSRNP3 CREBZF DOCK4 RIC3 ZNF644 TCIM EYA1 SLC35E2B THRB SIX1 FRK FNDC3B SPRY3 NRARP
NMT2 RAPH1 SATB1 TMEM47 KDM6A LLGL2 WWP1 ASB7 GAPVD1 SCN2A ZNRF3 NCKAP1 ITCH SUN1 CELSR1 YAF2 KLF12 STRN3 MPRIP SLIT1 RIMS2 FAAP24 BNIP2 RAP2B LUZP1
ADGRL2 ARID5B EGFLAM ADAMTSL3 TMEM245 PLAG1 GLCCI1 EBF1 ZNF704 TXLNG DCUN1D1 TACC1 GALNT1 SPTY2D1 SLF2 ARID1A RAI2 SCN8A LEMD3 SLC49A4 CD164 EGF YIPF6 EMSY VCF1
ZFAND5 EPG5 KLF6 ZNF772 ADD3 KBTBD8 HOXD4 NDNF SEMA6D DCUN1D3 ARL8A ADAMTS17 PTCHD4 ITPKB SLC35H1 ANO3 YTHDC1 HIPK2 MEX3A MARK2 NPAS3 PPP2R5A NACC1 TMEM64 UTY
MN1 ZNRF2 PIANP VKORC1L1 MTF2 DUT PHIP GLIS2 COQ6 NEK10 RAB4A FNBP1L CELF1 KLF2 RSPH10B PRKX MIPOL1 CECR2 SORL1 DLX1 R3HDM2 KIF1B CNR1 SLC17A6 HEY2
CARMIL1 EIF4G2 B4GALT2 HIF1A GABRB2 RGMB EXOC6B NKX6-1 STK39 PTPN21 SOCS6 GRAMD1B DKFZP779J2370 SRPK2 DKK3 PCGF5 EEA1 EIF4A2 CCER1 PLCL1 SLC22A3 ULK2 TPCN1 DNMT3A CASZ1
MLLT10 CAPRIN1 GTF2H1 CHST7 SETD9 RALGPS2 AEBP2 ACP1 PGK1 G2E3 ZHX3 SGCD MYPN STAMBPL1 KICS2 CUL5 SPRED2 RNF44 MEF2C TM9SF3 YES1 UBN1 PPP6R3

Predicted targets whose best site is 7mer-m8 (528):
AAK1, ABCA1, ABCB7, ACER2, ACSL4, ACTN1, ADAM12, ADAMTS18, AGO1, AGO3, AKAP1, AL020996.1, ALG14, ANKIB1, ANKRD12, ANKRD13C, APPL1, AR, ARAP2, ARFIP1, ARHGAP1, ARHGAP12, ARHGAP5, ARHGEF12, ARHGEF26,
ARID4B, ARK2C, ATG16L1, ATG4D, ATP11A, ATP2B2, AZIN1, B4GALT5, BAG5, BARHL2, BCL2L11, BLCAP, BMP2K, BMP3, BOD1L2, BPTF, BRWD1, BSN, BTAF1, BTBD7, BTF3L4, BTG1, C22orf31, C4orf54, CAB39,
CADM2, CADM4, CAMSAP2, CAPRIN2, CBFB, CBLB, CBLN2, CBX6, CCDC126, CCDC144A, CCDC6, CCN2, CCNA2, CDC73, CDH20, CDK13, CDK19, CEP170, CEP55, CFL2, CHD5, CHMP4B, CHRNB2, CHST1, CLCN6,
CLIP1, CLTC, CNOT6, CNOT7, CNTNAP5, COL19A1, COL1A2, COX8C, CPEB1, CPEB3, CPEB4, CREBL2, CRMP1, CSE1L, CSMD1, CSNK1G1, CSNK2A1, CYLD, DBN1, DCAF7, DCBLD2, DCP2, DDI2, DDX6, DENND1A,
DENND4C, DGKE, DHX33, DICER1, DIP2A, DIRAS2, DLG5, DNAJC16, DNAL1, DSEL, DYNC1LI2, DYNLL2, EFNA5, EFNB2, EFR3A, EGR3, ELK3, EMX2, ENPP5, ENSG00000258465, EOGT, EPC1, EPC2, EPS15, ERBB3,
EREG, ESR1, ETNK1, ETV1, ETV3, EXOC5, FAM20B, FAM234A, FAM43A, FASTK, FAT3, FBXO10, FBXO28, FBXO40, FBXO48, FBXW11, FEM1C, FGF10, FGF6, FIBIN, FICD, FNDC3A, FOSL2, FOXF2, FRS2,
FURIN, FUT9, FXR1, FZD3, FZD6, GAREM1, GARRE1, GDA, GGA1, GJA1, GMFB, GNPTG, GPCPD1, GPR153, GRB10, GRM4, HAPLN4, HDAC4, HECW2, HEG1, HLF, HMGCS1, HNRNPA1, HNRNPF, HOMER1,
HOXA10-HOXA9, HOXA5, HOXA9, HOXD1, HPRT1, HRK, HS2ST1, HS3ST5, HYCC2, ID4, IGF1, IGSF10, IL1RAP, IL6ST, ILDR1, INHBA, INHBB, INSIG1, ITGA11, ITPRIPL2, JADE1, JARID2, JCAD, KALRN, KATNAL1,
KCNJ6, KCNK10, KCNV1, KDM2A, KDM2B, KIF13A, KIF13B, KIT, KLF13, KLF7, KLHL20, KLHL3, KNTC1, KPNA4, L3MBTL3, LBH, LCLAT1, LDAF1, LDLR, LIF, LIMD2, LIN28B, LINC03040, LMLN, LNPEP,
LOC101927727, LONRF3, LPGAT1, LRCH1, LRCH2, LRIG1, LRP12, LRRTM2, LVRN, LZIC, MACIR, MAML1, MAP1B, MAP3K12, MAPK1, MB21D2, MBD2, MBNL1, MBNL2, MBNL3, MCC, MCTP1, MDFIC, MDM4, MECP2,
MEF2A, MEF2D, MEMO1, MFSD6, MIB1, MICAL3, MID1IP1, MIER1, MIER3, MIGA1, MIGA2, MINK1, MLEC, MLLT6, MMGT1, MON2, MSMO1, MTCL1, MTMR10, MTMR12, MTMR6, MXD1, MYBL1, MYT1L, NACC2,
NALF1, NANP, NBEA, NBEAL1, NCKAP5, NCKIPSD, NEK9, NEURL1B, NEUROD1, NEUROD4, NEUROG1, NFATC2, NFIA, NFIB, NFIC, NHS, NHSL2, NKAPD1, NME7, NOCT, NOL4, NPEPL1, NPTN, NRBF2, NRDC,
NUS1, OCRL, ONECUT1, ORC2, OSBPL6, PARM1, PCDH12, PCDH7, PDE3B, PDE7B, PDIK1L, PEA15, PEX5L, PFKFB3, PFN1, PGM2L1, PHACTR4, PHAF1, PHAX, PHF13, PHF14, PI4KA, PIK3C2A, PIK3CA, PIK3CB,
PIKFYVE, PITPNM2, PLAA, PLCB1, PLCL2, PLXDC2, POU3F2, POU4F1, PPFIA2, PPM1A, PPP1R15B, PPP6R1, PPP6R2, PRKAA2, PRR14L, PSAP, PSD, PTGES3, PTK2B, PTP4A1, PTPA, PTPN14, PTPRG, PURG, PXDN,
RAB14, RAB34, RAB5B, RACGAP1, RAPGEF4, RAPGEFL1, RASA1, RASGEF1A, RASSF2, RBBP8, RBFOX2, RBM20, RCOR3, REEP1, RELCH, RGP1, RLIM, RNF145, RNF2, RNF216, RNF38, ROBO2, RPRD2, RPS6KA5, RRAGC,
RRAGD, RTN1, RUNX1T1, RUNX3, RXRA, SAMD8, SAMTOR, SAR1B, SCARF1, SCML2, SCUBE3, SEC61A1, SECISBP2L, SEL1L3, SEPTIN7, SERINC3, SFMBT1, SGCB, SGMS2, SH3D19, SH3PXD2A, SHC3, SHTN1, SKIDA1, SLC12A7,
SLC24A4, SLC27A1, SLC2A1, SLC2A4RG, SLC35D1, SLC48A1, SLC6A6, SLC8A1, SLC9A2, SLMAP, SMAD5, SMARCD2, SMCR8, SMOC1, SMOC2, SNIP1, SNPH, SNX27, SOCS5, SOS2, SOWAHB, SOX21, SOX4, SOX5, SPART,
SPEN, SPHK2, SPIRE1, SPTSSB, SRGAP3, ST8SIA4, STK33, STK38, STX12, SULF1, SYBU, SYNCRIP, SYT2, TBC1D12, TBC1D8, TBCEL, TENT2, TENT5B, TESK2, TET3, TFCP2L1, TFDP2, TGFBR2, TGFBRAP1, TGOLN2,
THRA, THSD7A, TLN2, TMEM132B, TMEM151B, TMEM167B, TMEM236, TMEM250, TMEM63B, TNFRSF1B, TNIP1, TNRC6A, TNRC6C, TOM1L2, TOR1B, TP53INP1, TRERF1, TRPC3, TSC1, TSPAN18, TSPOAP1, TTYH3, UBAP2L, UBE2D2, UBE2D3,
UBN2, UBXN2B, UCP3, UHRF2, UNC13A, UNC93B1, USP13, USP33, USP6, VANGL1, VAV2, VGLL3, VGLL4, VMP1, VPS35, VPS37A, VPS37B, VSIG10, VSTM2B, WAC, WBP2, WDFY3, WDR20, WEE1, WIPF3,
WNK1, WNT1, WNT10A, WRNIP1, XYLT1, YIPF5, YTHDF2, YY1, ZBTB20, ZBTB47, ZDHHC2, ZDHHC23, ZEB2, ZFAND6, ZFP91, ZFPM2, ZFYVE26, ZFYVE9, ZIC5, ZMAT3, ZNF217, ZNF521, ZNF609, ZNF710, ZNF711,
ZNF800, ZNF804A, ZPLD1

Predicted targets whose best site is 8mer (636):
ABCD3, ABHD17C, ABHD5, ABI2, ABR, ACADSB, ACBD5, ACSBG1, ADCY9, ADIPOR2, ADNP, ADRB1, ADSS2, AFF1, AFTPH, AGPAT5, AK3, ALG2, ALPK2, AMMECR1L, ANKRD29, ANKRD34A, ANO1, ANXA7, APOLD1,
ARC, ARFGEF1, ARFGEF2, ARFGEF3, ARHGAP11A, ARHGAP32, ARIH2, ARMC8, ARPP19, ARRDC3, ARRDC4, ASAP2, ASIC4, ASXL2, ATF2, ATG14, ATL2, ATP10A, ATP1A2, ATP2C1, ATP6V1B2, ATRX, ATXN1, ATXN1L, ATXN7,
ATXN7L1, B3GALNT2, B3GALT5, BACE1, BAMBI, BCL3, BCL7A, BEND3, BEND4, BICC1, BICD1, BLTP3B, BMPR2, BNC2, BNIP5, BRD10, BRWD3, C11orf96, C21orf91, C2CD5, C2orf42, C3orf70, C5orf24, CAB39L, CACNA1C,
CACUL1, CALD1, CALM1, CAMSAP1, CAND1, CARD10, CAST, CASTOR1, CASTOR2, CBFA2T2, CBX7, CC2D1A, CCDC149, CCDC152, CCDC88A, CCM2, CCND1, CCND2, CCNL1, CCNT2, CCSER2, CD84, CDC42BPA, CDH11, CDS1,
CEP350, CGN, CHD2, CHIC1, CISD3, CLCN2, CLIP4, CLOCK, CNGA3, CNKSR2, CNOT6L, CNTFR, COQ10B, COX15, CPD, CPPED1, CR2, CRACD, CRCP, CREBRF, CS, CSF2RB, CSPP1, CYB561D1, DAG1,
DDA1, DDHD1, DDX3X, DDX3Y, DENND6A, DHRS3, DHX40, DIPK1A, DLC1, DLX3, DMXL2, DNAAF9, DNAI1, DNAJA2, DNAJB1, DNAJB14, DOCK10, DOCK3, DOCK5, DPYSL5, DSCAM, DTNA, DUSP7, E2F8, EBF2,
EDARADD, EDNRB, EEIG1, EHBP1, EIF4E, EIF4E3, ELL2, ELMOD2, ELOA, ELOVL5, EMC7, ENC1, EPB41L5, EPGN, EPHB3, EPHX4, EPN2, ERBB4, ETV5, EVI5, EVI5L, EXT1, F3, FAM114A1, FAM168A,
FAM177B, FAM76B, FAS, FBXO32, FBXO36, FBXO8, FHIP1A, FHL5, FKBP15, FLNC, FMR1, FOXD4, FOXD4L1, FOXD4L4, FOXP1, FOXP2, FRAS1, FRMD6, FRMPD2, FUT4, G3BP2, GABARAPL1, GATAD2B, GET3, GFPT1,
GHR, GIGYF1, GIT2, GLRA3, GLTP, GNAQ, GNB1L, GOLGA6A, GOLGA6B, GOLGA6C, GOLGA6D, GOLGA8A, GOLGA8B, GOLGA8F, GOLGA8G, GPBP1, GPR137B, GPRIN3, GRIN2A, GRK6, GRSF1, GSKIP, GTF2A1, GULP1, HAVCR1,
HBP1, HCFC2, HDAC7, HDLBP, HECTD3, HGF, HHIP, HIC1, HIP1, HIPK1, HIPK3, HNRNPD, HNRNPU, HNRNPUL1, HNRNPUL2, HSPA2, HSPA4L, HSPBAP1, ID2, IGF2R, IGFBP3, IGSF3, IKZF1, IL1R1, IL1RAPL1,
IMPDH1, INO80, INO80D, INSIG2, IP6K1, IPMK, IREB2, ITGA2, ITGA6, ITGB3, ITGB8, ITSN1, IVNS1ABP, JAZF1, KAZN, KCNA4, KCNC2, KCNC4, KCNH1, KCNH5, KCNJ2, KCNK2, KCNQ5, KCNS2, KCTD16,
KHDC4, KIAA1217, KIAA1671, KIAA2013, KIF3A, KLF10, KLHL11, KLHL17, KLHL28, KLHL42, KNSTRN, KPNA3, KPNA6, KRAS, LGALSL, LHX9, LIMCH1, LIN9, LMBR1, LONRF1, LPP, LRIG3, LRP2, LRRC40, LRRC8B,
LRRK1, LSAMP, LSM12, MACF1, MAGI2, MAN1C1, MAP2K3, MAP3K1, MAP3K2, MAP4K3, MAPK14, MAPK6, MAPK8, MASTL, MBD6, MECOM, MED12L, MED13, MED13L, MED26, MFAP3L, MGAT5, MICAL2, MID1, MOB1B,
MOSMO, MPPED2, MRPL17, MRTFB, MSI2, MTARC1, MYCL, MYCN, MYLIP, NAALADL2, NAPB, NAV3, NBEAL2, NCALD, NCF1, NDFIP2, NF1, NGDN, NKRF, NPAS2, NPFFR2, NPY2R, NR1H3, NR3C2, NRBP1,
NRK, NUAK1, NUDCD3, NUDT13, NUFIP2, NUP37, NUP54, OTUD1, OTUD7B, PACS1, PAK6, PARP8, PARVB, PATL1, PAX6, PCBD2, PCDH1, PCDH10, PCDHA1, PCDHA10, PCDHA11, PCDHA12, PCDHA13, PCDHA2, PCDHA3,
PCDHA4, PCDHA5, PCDHA6, PCDHA7, PCDHA8, PCDHA9, PCDHAC1, PCDHAC2, PCLAF, PDE4A, PDE5A, PFN2, PHF12, PHF20, PHLDA1, PHLDA3, PHLPP2, PHTF2, PI15, PIK3R3, PITX1, PKNOX1, PLA2G10, PLPPR1, PLXNA4,
PLXNC1, PMEPA1, PNRC1, PON2, POSTN, POU2F1, PP13439, PPARA, PPIG, PPP1R12A, PPP1R13L, PPP2R5E, PPP4R4, PPTC7, PRC1, PRICKLE2, PRKAA1, PRKACB, PRKAR2A, PROX1, PRR5L, PRRT3, PRUNE2, PTEN, PTPRD,
QKI, RAB13, RAB18, RAB21, RAB23, RAB2B, RAB33B, RAB8B, RABGAP1, RAD23B, RAD51D, RAF1, RALGPS1, RAP1A, RAP1B, RAP2C, RAPGEF2, RBMS1, RBMS3, RDH12, REEP3, RFX1, RFX4, RGL1, RGS21,
RHEBL1, RHOB, RICTOR, RIMKLA, RIN2, RNF11, RNF111, RNF130, RNF167, RNF19A, ROR1, RORA, RPAP3, RPS24, RPS6KA2, RTN4RL1, S100PBP, S1PR1, S1PR2, SACK1D, SACK1F, SACK1G, SAMD4A, SAR1A, SBF2,
SCN1B, SCN3A, SCN4B, SDC1, SEC11A, SEC22A, SEC24D, SEC61A2, SEC63, SEMA4C, SESN3, SGK1, SH3KBP1, SH3RF3, SHCBP1, SHROOM3, SIK3, SIN3B, SIPA1L1, SIRT5, SIVA1, SKIL, SLC16A7, SLC24A3, SLC25A12,
SLC25A34, SLC25A44, SLC25A6, SLC26A4, SLC2A13, SLC30A7, SLC31A2, SLC35F1, SLC37A1, SLC67A2, SLC6A11, SLC6A8, SLC9A1, SLC9A6, SMARCA2, SMARCE1, SMG1, SMURF1, SMURF2, SNTG1, SNX17, SNX18, SOCS1, SOCS3, SOX12,
SOX6, SPATA12, SPATA2, SPATS2L, SPOCK1, SPRYD3, SPTSSA, SRPX2, SRSF6, ST3GAL5, STAM2, STEAP2, STIMATE, STK26, STK35, STOX2, STX18, SUZ12, SV2A, SV2C, SYN1, SYNM, SYNPO2, SYT1, SYT11,
SYT6, TAF4, TAOK1, TARS1, TBC1D25, TBK1, TBR1, TBX18, TENT5A, TENT5C, TGIF1, TGM2, TGM3, TGM5, THBS1, TIA1, TIPARP, TLCD5, TMBIM6, TMEM106B, TMEM196, TMEM25, TMEM59, TNFAIP3, TNFRSF12A,
TNKS, TNPO2, TNRC6B, TOGARAM1, TPRG1, TPRG1L, TRABD2B, TRAK2, TRIM23, TRIM33, TRPM3, TRPM6, TSHZ3, TTC9, TUB, TXK, TXLNA, UBE2A, UBL3, UHMK1, USP12, USP37, VAMP3, VAPA, VAT1L,
VCPIP1, VPS4B, VPS53, VSIG10L, VTI1A, WBP1L, WBP4, WDFY2, WDR1, WDR26, WDR44, WDR45B, WNK3, WNT3, WNT7B, ZBTB10, ZBTB11, ZBTB14, ZBTB18, ZBTB39, ZBTB4, ZBTB46, ZBTB7B, ZC3H10, ZDHHC18,
ZDHHC7, ZER1, ZMYND11, ZNF367, ZNF445, ZNF469, ZNF516, ZNF654, ZNF70, ZNF827, ZNF831
